copper ion binding
Homo sapiens, Gene Ontology annotations

Binding to a copper (Cu) ion.

Identifier: GO:0005507
Synonyms: copper binding
Parent terms: is a transition metal ion binding
Child terms with annotated genes: cupric ion binding (5); cuprous ion binding (9)
Aspect: molecular function
Evidence codes: EXP inferred from experiment; IBA biological aspect of ancestor; IDA direct assay; IEA electronic annotation; IMP mutant phenotype; ISS sequence or structural similarity; NAS non-traceable author statement; TAS traceable author statement

Genes annotated directly (40):
- IL1A (interleukin 1 alpha): enables, IDA PMID:12746488
- COA6 (cytochrome c oxidase assembly factor 6): enables, IDA PMID:26160915
- LOXL3 (lysyl oxidase like 3): enables, NAS PMID:11284725; IEA
- SCO2 (synthesis of cytochrome C oxidase 2): enables, NAS PMID:10545952; IEA
- P2RX4 (purinergic receptor P2X 4): enables, ISS PMID:12819199
- PRNP (prion protein (Kanno blood group)): enables, IDA PMID:11900542; TAS PMID:16294306; TAS PMID:19242475; TAS PMID:24970228; 2 more
- SOD1 (superoxide dismutase 1): enables, IDA PMID:17008312; IEA; IBA
- AOC2 (amine oxidase copper containing 2): enables, IEA; IBA
- GPC1 (glypican 1): enables, IDA PMID:12732622
- ATP7B (ATPase copper transporting beta): enables, IDA PMID:12029094; IDA PMID:14709553; IEA; IBA
- PAM (peptidylglycine alpha-amidating monooxygenase): enables, IEA; ISS
- TP53 (tumor protein p53): enables, IDA PMID:7824276
- RNF7 (ring finger protein 7): enables, TAS PMID:10082581
- DCT (dopachrome tautomerase): enables, TAS PMID:8206391
- S100A13 (S100 calcium binding protein A13): enables, IDA PMID:12746488; IDA PMID:16145699
- PARK7 (Parkinsonism associated deglycase): enables, IDA PMID:23792957
- AOC3 (amine oxidase copper containing 3): enables, IDA PMID:16046623; IEA; IBA
- ALB (albumin): enables, NAS PMID:14726550
- COMMD1 (copper metabolism domain containing 1): enables, IDA PMID:17309234
- CCS (copper chaperone for superoxide dismutase): enables, IDA PMID:9726962; IEA; IBA
- AOC1 (amine oxidase copper containing 1): enables, IDA PMID:12072962; IDA PMID:19764817; IEA; IBA
- APOA4 (apolipoprotein A4): enables, IDA PMID:16945374
- PRND (prion like protein doppel): enables, IDA PMID:20411530; IBA; IEA
- S100A12 (S100 calcium binding protein A12): enables, TAS PMID:18443896
- MT3 (metallothionein 3): enables, IDA PMID:21320589; TAS PMID:8751715; IEA
- DBH (dopamine beta-hydroxylase): enables, IDA PMID:27152332; IDA PMID:7961964; IEA
- SOD3 (superoxide dismutase 3): enables, IEA; IBA
- CUTA (cutA divalent cation tolerance homolog): enables, IBA
- COX17 (cytochrome c oxidase copper chaperone COX17): enables, TAS PMID:9050918; IEA
- ATP7A (ATPase copper transporting alpha): enables, IDA PMID:15670166; IEA; IBA
- ATOX1 (antioxidant 1 copper chaperone): enables, IDA PMID:12029094
- LOXL2 (lysyl oxidase like 2): enables, IDA PMID:29581294; IEA
- TYR (tyrosinase): enables, IMP PMID:11092760
- ACR (acrosin): enables, NAS PMID:6815104
- ANG (angiogenin): enables, IDA PMID:9245697
- CUTC (cutC copper transporter): enables, NAS PMID:16182249; IDA PMID:19878721; IBA
- LOX (lysyl oxidase): enables, TAS PMID:1357535; IEA
- SLC31A1 (solute carrier family 31 member 1): enables, IDA PMID:26745413; EXP (has input ChEBI:49552) PMID:36409899
- S100A5 (S100 calcium binding protein A5): enables, IDA PMID:19536568
- SNCA (synuclein alpha): enables, IDA PMID:21319811; IDA PMID:21320589

Genes annotated directly: enables, IEA (15):
ADNP, SNAI3, F5, OR5AR1, HEPH, MOXD2P, F8, COX11, MT-CO2, LOXL1, HEPHL1, SCO1, CP, MOXD1, LOXL4

Complexes and other annotated entities (2):
- Coagulation factor VIIIa complex, heavy chain variant 1: enables, NAS PMID:14684146
- Coagulation factor VIIIa complex, heavy chain variant 2: enables, NAS PMID:14684146

Further genes annotated to more specific terms (5):
ATP13A2, MUC2, SNCB, SNCG, SUMF1
